Organism: Candida parapsilosis CDC317
Source: Gene Ontology annotations
Aspect: biological process
Evidence codes: IEA electronic annotation

Genes annotated directly (2):
- CPAR2_400650 (exosome non-catalytic core subunit): acts upstream of or within, IEA
- CPAR2_700760 (exosome catalytic subunit): acts upstream of or within, IEA

GO term: nuclear mRNA surveillance of mRNA 3'-end processing
The set of processes involved in identifying and degrading mRNAs with incorrectly formed 3'-ends within the nucleus.
Identifier: GO:0071031
Synonyms: nuclear mRNA catabolic process of mRNA with aberrant 3'-ends; nuclear mRNA quality control of mRNAs with aberrant 3'-ends
Parent terms: is a nuclear mRNA surveillance
